Compound: PD140228
Species: Homo sapiens
Database: Probes & Drugs

Targets (6):
- DPP8 (dipeptidyl peptidase 8): biochemical pActivity 6.72
- DPP7 (dipeptidyl peptidase 7): biochemical pActivity 5.26
- PREP (prolyl endopeptidase): biochemical pActivity 6.03
- DPP4 (dipeptidyl peptidase 4): covalent; biochemical pActivity 8.92
- FAP (fibroblast activation protein alpha): biochemical pActivity 6.62
- DPP9 (dipeptidyl peptidase 9): biochemical pActivity 7.14
